Curated Gene Ontology annotations of one organism
Evidence codes: ISS sequence or structural similarity

mitochondrial inner membrane (cellular component, GO:0005743)
- MT-CYB (Cytochrome b): located in, ISS

Organism: Martes melampus
